Organism: Homo sapiens
Source: Enrichr library Orphanet Augmented 2021
Set type: genes associated with a disease
Resource: http://www.orphadata.org/

Genes (100):
- ABCD1 (ATP binding cassette subfamily D member 1)
- ABTB1 (ankyrin repeat and BTB domain containing 1)
- ARAP1 (ArfGAP with RhoGAP domain, ankyrin repeat and PH domain 1)
- ARSA (arylsulfatase A)
- ATOSB (atos homolog B)
- ATP6AP1 (ATPase H+ transporting accessory protein 1)
- ATP6V0D1 (ATPase H+ transporting V0 subunit d1)
- CAPZB (capping actin protein of muscle Z-line subunit beta)
- CIMAP1B (ciliary microtubule associated protein 1B)
- CLCN7 (Cl-/H+ antiporter 7)
- CNPPD1 (cyclin Pas1/PHO80 domain containing 1)
- CST3 (cystatin C)
- CTDSP1 (CTD small phosphatase 1)
- CTSA (cathepsin A)
- CTSB (cathepsin B)
- CTSD (cathepsin D)
- CYBC1 (cytochrome b-245 chaperone 1)
- DPP7 (dipeptidyl peptidase 7)
- FBXW5 (F-box and WD repeat domain containing 5)
- FCGRT (Fc gamma receptor and transporter)
- FTL (ferritin light chain)
- FURIN (furin, paired basic amino acid cleaving enzyme)
- GAA (alpha glucosidase)
- GABARAP (GABA type A receptor-associated protein)
- GBA1 (glucosylceramidase beta 1)
- GNAI2 (G protein subunit alpha i2)
- GNB2 (G protein subunit beta 2)
- GNPTG (N-acetylglucosamine-1-phosphate transferase subunit gamma)
- GPAA1 (glycosylphosphatidylinositol anchor attachment 1)
- GPR108 (G protein-coupled receptor 108)
- GRINA (glutamate ionotropic receptor NMDA type subunit associated protein 1)
- GRN (granulin precursor)
- HPS1 (HPS1 biogenesis of lysosomal organelles complex 3 subunit 1)
- HS1BP3 (HCLS1 binding protein 3)
- IDUA (alpha-L-iduronidase)
- LMF2 (lipase maturation factor 2)
- LRP10 (LDL receptor related protein 10)
- MAN2B1 (mannosidase alpha class 2B member 1)
- MAN2B2 (mannosidase alpha class 2B member 2)
- MAP3K11 (mitogen-activated protein kinase kinase kinase 11)
- MCOLN1 (mucolipin TRP cation channel 1)
- MGAT1 (alpha-1,3-mannosyl-glycoprotein 2-beta-N-acetylglucosaminyltransferase)
- NADK (NAD kinase)
- NAGA (alpha-N-acetylgalactosaminidase)
- NAGK (N-acetylglucosamine kinase)
- NAPA (NSF attachment protein alpha)
- NINJ1 (ninjurin 1)
- NR1H2 (nuclear receptor subfamily 1 group H member 2)
- NUCB1 (nucleobindin 1)
- OS9 (OS9 endoplasmic reticulum lectin)
- PARP10 (poly(ADP-ribose) polymerase family member 10)
- PBXIP1 (PBX homeobox interacting protein 1)
- PGAP6 (post-GPI attachment to proteins 6)
- PLD3 (phospholipase D family member 3)
- PLEKHM2 (pleckstrin homology and RUN domain containing M2)
- PLEKHO2 (pleckstrin homology domain containing O2)
- PNPLA6 (patatin like domain 6, lysophospholipase)
- PSAP (prosaposin)
- RABAC1 (Rab acceptor 1)
- RBCK1 (RANBP2-type and C3HC4-type zinc finger containing 1)
- RETREG2 (reticulophagy regulator family member 2)
- RNASEK (ribonuclease K)
- RNH1 (ribonuclease/angiogenin inhibitor 1)
- RNPEPL1 (arginyl aminopeptidase like 1)
- SCAMP2 (secretory carrier membrane protein 2)
- SDF4 (stromal cell derived factor 4)
- SGSH (N-sulfoglucosamine sulfohydrolase)
- SHARPIN (SHANK associated RH domain interactor)
- SHISA5 (shisa family member 5)
- SLC38A10 (solute carrier family 38 member 10)
- SLC39A13 (solute carrier family 39 member 13)
- SMPD1 (sphingomyelin phosphodiesterase 1)
- SPSB3 (splA/ryanodine receptor domain and SOCS box containing 3)
- STARD3 (StAR related lipid transfer domain containing 3)
- STX4 (syntaxin 4)
- SUN2 (Sad1 and UNC84 domain containing 2)
- SUSD6 (sushi domain containing 6)
- TBC1D17 (TBC1 domain family member 17)
- TCIRG1 (T cell immune regulator 1, ATPase H+ transporting V0 subunit a3)
- TECPR1 (tectonin beta-propeller repeat containing 1)
- TFE3 (transcription factor binding to IGHM enhancer 3)
- TMEM115 (transmembrane protein 115)
- TMEM127 (transmembrane protein 127)
- TMEM175 (transmembrane protein 175)
- TMEM219 (transmembrane protein 219)
- TMEM259 (transmembrane protein 259)
- TMUB2 (transmembrane and ubiquitin like domain containing 2)
- TOLLIP (toll interacting protein)
- TOM1 (target of myb1 membrane trafficking protein)
- TPP1 (tripeptidyl peptidase 1)
- TSC22D4 (TSC22 domain family member 4)
- TWF2 (twinfilin actin binding protein 2)
- UBXN6 (UBX domain protein 6)
- VPS28 (VPS28 subunit of ESCRT-I)
- VPS9D1 (VPS9 domain containing 1)
- WBP2 (WW domain binding protein 2)
- WDR81 (WD repeat domain 81)
- YIPF3 (Yip1 domain family member 3)
- ZNF524 (zinc finger protein 524)
- ZYX (zyxin)

Gene list: Metachromatic leukodystrophy, adult form ORPHA:309271
